Organism: Homo sapiens
Source: miEAA, NPInter mature

microRNAs (2):
hsa-miR-215-5p hsa-miR-192-3p

microRNA set: AP001469.5
